PHLDA3 (Homo sapiens): relations recorded in curated interaction databases

PHLDA3 interacts with AHSA1 (IntAct/BioGRID) [PMID 17353931]; APEX1 (BioGRID) [PMID 28986522]; APP (BioGRID) [PMID 21832049]; ARCN1 (IntAct) [PMID 17353931]; ARL1 (IntAct) [PMID 17353931]; ARMC6 (IntAct) [PMID 17353931]; ATP5MG (IntAct/BioGRID) [PMID 17353931]; ATP6V1H (IntAct) [PMID 17353931]; ATXN10 (IntAct) [PMID 17353931]; BAZ1B (IntAct) [PMID 17353931]; CCAR2 (IntAct) [PMID 17353931]; CCDC47 (IntAct/BioGRID) [PMID 17353931]; CDK2 (IntAct/BioGRID) [PMID 21988832]; CIAO2B (IntAct) [PMID 17353931]; COPG2 (IntAct) [PMID 17353931]; CUL4A (IntAct) [PMID 17353931]; DDX5 (IntAct) [PMID 17353931]; DNAAF5 (IntAct/BioGRID) [PMID 17353931]; DNAJA3 (IntAct) [PMID 17353931]; DNAJB6 (IntAct) [PMID 17353931]; DPM1 (IntAct) [PMID 17353931]; DYNC1H1 (IntAct) [PMID 17353931]; DYNLL1 (IntAct) [PMID 17353931]; DYNLRB1 (IntAct) [PMID 17353931]; EFTUD2 (IntAct/BioGRID) [PMID 17353931].
PHLDA3 interacts with EHD4 (IntAct) [PMID 17353931]; FASTKD2 (IntAct) [PMID 17353931]; FBXO44 (BioGRID) [PMID 33961781]; GCLM (IntAct) [PMID 17353931]; GNL3 (IntAct) [PMID 17353931]; HLTF (IntAct) [PMID 17353931]; HNRNPM (IntAct/BioGRID) [PMID 17353931]; HSPA8 (BioGRID) [PMID 33961781]; IDH3B (IntAct) [PMID 17353931]; IGBP1 (IntAct) [PMID 17353931]; IMMT (IntAct) [PMID 17353931]; IPO11 (IntAct) [PMID 17353931]; IPO4 (IntAct/BioGRID) [PMID 17353931]; LBR (IntAct) [PMID 17353931]; LRPPRC (IntAct/BioGRID) [PMID 17353931]; MAPRE2 (IntAct) [PMID 17353931]; MCM5 (IntAct) [PMID 17353931]; MMS19 (IntAct/BioGRID) [PMID 17353931]; MRPS10 (IntAct) [PMID 17353931]; MRPS16 (IntAct) [PMID 17353931]; MTHFD1L (IntAct) [PMID 17353931]; MYO1A (IntAct) [PMID 17353931]; MYO1C (IntAct) [PMID 17353931]; MYO1D (IntAct) [PMID 17353931]; NCAPG2 (IntAct) [PMID 17353931].
PHLDA3 interacts with NDUFA6 (IntAct) [PMID 17353931]; NME3 (IntAct) [PMID 17353931]; NOC2L (IntAct) [PMID 17353931]; NTRK1 (IntAct) [PMID 17353931]; NUBP2 (IntAct) [PMID 17353931]; NUP205 (IntAct/BioGRID) [PMID 17353931]; NUP93 (IntAct/BioGRID) [PMID 17353931]; PDCD6IP (IntAct/BioGRID) [PMID 17353931]; PDXDC1 (IntAct/BioGRID) [PMID 17353931]; POLR1C (IntAct) [PMID 17353931]; PRPF6 (IntAct) [PMID 17353931]; QARS1 (IntAct) [PMID 17353931]; RAB5IF (IntAct) [PMID 17353931]; RARS2 (IntAct/BioGRID) [PMID 17353931]; RFC2 (IntAct) [PMID 17353931]; RFC3 (IntAct) [PMID 17353931]; RFXANK (IntAct) [PMID 17353931]; RPL38 (IntAct) [PMID 17353931]; RPN2 (IntAct) [PMID 17353931]; SAAL1 (IntAct) [PMID 17353931]; SAMHD1 (IntAct) [PMID 17353931]; SEC63 (IntAct) [PMID 17353931]; SF3B6 (IntAct) [PMID 17353931]; SFXN1 (IntAct) [PMID 17353931]; SLC25A12 (IntAct/BioGRID) [PMID 17353931].
PHLDA3 interacts with SLC3A2 (IntAct) [PMID 17353931]; SMAP1 (BioGRID) [PMID 17353931]; SMC4 (IntAct) [PMID 17353931]; SNRPF (IntAct) [PMID 17353931]; SNX27 (BioGRID) [PMID 34315543]; SRPRB (IntAct) [PMID 17353931]; SSR3 (IntAct) [PMID 17353931]; SSR4 (IntAct/BioGRID) [PMID 17353931]; TFB2M (IntAct) [PMID 17353931]; TMEM11 (IntAct) [PMID 17353931]; TMEM33 (IntAct) [PMID 17353931]; TNPO3 (IntAct/BioGRID) [PMID 17353931]; TOMM22 (IntAct) [PMID 17353931]; TRIO (IntAct) [PMID 17353931]; TTC27 (IntAct/BioGRID) [PMID 17353931]; TUBGCP4 (IntAct) [PMID 17353931]; UFL1 (IntAct) [PMID 17353931]; UNC45A (IntAct) [PMID 17353931]; UQCC3 (IntAct) [PMID 17353931]; VAMP7 (IntAct) [PMID 17353931]; WWC3 (IntAct) [PMID 17353931]; XPO4 (IntAct/BioGRID) [PMID 17353931]; XPO5 (IntAct/BioGRID) [PMID 17353931]; ZRANB1 (BioGRID) [PMID 35944360]; ZW10 (IntAct/BioGRID) [PMID 17353931].